Phenotype: taste/olfaction phenotype (part 1 of 2)
Species: Rattus norvegicus
Database: Rat Genome Database, Mammalian Phenotype annotations
Description: the observable morphological and physiological characteristics of the organs involved in and perception of taste and smell in a mammalian organism that are manifested through development and lifespan
Identifier: MP:0005394
Parent terms: is a mammalian phenotype
Child terms with annotated genes: abnormal olfactory system physiology (2); abnormal gustatory system physiology (1)

Genes whose perturbation gives this phenotype (1195):
- Or8g36c: PMID:15057822
- Or5p60c: PMID:15057822
- Olr1523: PMID:15057822
- Or5h25b: PMID:15057822
- Or1d2: PMID:15057822
- Or2r3: PMID:15057822
- Or4c3e: PMID:15057822
- Or56b6b (olfactory receptor family 56 subfamily B member 6B): PMID:15057822
- Or10q12 (olfactory receptor family 10 subfamily Q member 12): PMID:15057822
- Or4a77c: PMID:15057822
- Olr990: PMID:15057822
- Or4a77: PMID:15057822
- Or52j3b: PMID:15057822
- Or3a1: PMID:15057822
- Or8k31: PMID:15057822
- Or8g4: PMID:15057822
- Or1j19: PMID:15057822
- Or56b2k: PMID:15057822
- Or8h10b: PMID:15057822
- Or7e176: PMID:15057822
- Or8b101b: PMID:15057822
- Or4f56: PMID:15057822
- Or12j5: PMID:15057822
- Or6c203c: PMID:15057822
- Or52e2: PMID:15057822
- Or7e171b: PMID:15057822
- Or11i1: PMID:15057822
- Or6c203l1: PMID:15057822
- Or4c3: PMID:15057822
- Or13a27: PMID:15057822
- Or51l4: PMID:15057822
- Olr936 (olfactory receptor 936): PMID:15057822
- Or1e1: PMID:15057822
- Or2ag18: PMID:15057822
- Or4f4a: PMID:15057822
- Or11g1: PMID:15057822
- Or13e8 (olfactory receptor family 13 subfamily E member 8): PMID:15057822
- Or8g34: PMID:15057822
- Or1e16: PMID:15057822
- Or10ag52b: PMID:15057822
- Or2d2b (olfactory receptor family 2 subfamily D member 2B): PMID:15057822
- Or4d10c: PMID:15057822
- Olr906: PMID:15057822
- Or52j3: PMID:15057822
- Or51f23c (olfactory receptor family 51 subfamily F member 23C): PMID:15057822
- Or6c69d: PMID:15057822
- Or7g33c: PMID:15057822
- Or14c40: PMID:15057822
- Or4c122: PMID:15057822
- Or1o2: PMID:15057822
- Or7g16: PMID:15057822
- Or5ac22: PMID:15057822
- Or5w8b: PMID:15057822
- Or6z5: PMID:15057822
- Or9k2b (olfactory receptor family 9 subfamily K member 2B): PMID:15057822
- Or52b4: PMID:15057822
- Olr36: PMID:15057822
- Or2y1d (olfactory receptor family 2 subfamily Y member 1D): PMID:15057822
- Or7a36: PMID:15057822
- Or6d12: PMID:15057822
- Or4k36: PMID:15057822
- Or5ak24 (olfactory receptor family 5 subfamily AK member 24): PMID:15057822
- Or2h1: PMID:15057822
- Or4c124b: PMID:15057822
- Or10d5: PMID:15057822
- Or8g26c: PMID:15057822
- Or10n1: PMID:15057822
- Or2ah1: PMID:15057822
- Or5k17: PMID:15057822
- Or7a35: PMID:15057822
- Or6c35: PMID:15057822
- Or8b56g: PMID:15057822
- Or52n4e: PMID:15057822
- Or6d12b (olfactory receptor family 6 subfamily D member 12B): PMID:15057822
- Or52ae10: PMID:15057822
- Or56a5: PMID:15057822
- Or52d13: PMID:15057822
- Or51f1g: PMID:15057822
- Or14j3d: PMID:15057822
- Or1j13c: PMID:15057822
- Or10a5: PMID:15057822
- Or8h10c: PMID:15057822
- Or4c115: PMID:15057822
- Or2ak6: PMID:15057822
- Or6c69e: PMID:15057822
- Or5m13b: PMID:15057822
- Or5b116: PMID:15057822
- Olr623: PMID:15057822
- Or52d3: PMID:15057822
- Or9e1: PMID:15057822
- Or52e8b: PMID:15057822
- Or2g1: PMID:15057822
- Or1p1 (olfactory receptor family 1 subfamily P member 1): PMID:15057822
- Or6c213f: PMID:15057822
- Or11g26b: PMID:15057822
- Or2t45b: PMID:15057822
- Or2ag1: PMID:15057822
- Olr673: PMID:15057822
- Or4a73 (olfactory receptor family 4 subfamily A member 73): PMID:15057822
- Or2ak6b: PMID:15057822
- Or2d3: PMID:15057822
- Or12e1 (olfactory receptor family 12 subfamily E member 1): PMID:15057822
- Or9s23: PMID:15057822
- Or8b45: PMID:15057822
- Or51f4: PMID:15057822
- Or1o11c: PMID:15057822
- Or2p2 (olfactory receptor family 2 subfamily P member 2): PMID:15057822
- Or14p1: PMID:15057822
- Or4c12: PMID:15057822
- Or5w14: PMID:15057822
- Or8c15b: PMID:15057822
- Or10ak7b: PMID:15057822
- Or7d9: PMID:15057822
- Or5t5b: PMID:15057822
- Or4k15c: PMID:15057822
- Or1aa2 (olfactory receptor family 1 subfamily AA member 2): PMID:15057822
- Or5m13 (olfactory receptor family 5 subfamily M member 13): PMID:15057822
- Or4e2: PMID:15057822
- Or52n2f: PMID:15057822
- Or13p10: PMID:15057822
- Or52a5b: PMID:15057822
- Or1f31: PMID:15057822
- Or2ak4: PMID:15057822
- Or10g3: PMID:15057822
- Or5b104b: PMID:15057822
- Or6c3d (olfactory receptor family 6 subfamily C member 3D): PMID:15057822
- Or1ad1: PMID:15057822
- Olr621: PMID:15057822
- Or8k39: PMID:15057822
- Or5t5: PMID:15057822
- Or2ak4c: PMID:15057822
- Or2h15: PMID:15057822
- Or13m2: PMID:15057822
- Or1e27: PMID:15057822
- Or4f6b: PMID:15057822
- Or13l2: PMID:15057822
- Or8k24: PMID:15057822
- Or9s18: PMID:15057822
- Or9i16: PMID:15057822
- Or51a41: PMID:15057822
- Or5g25: PMID:15057822
- Olr1024: PMID:15057822
- Or10ak7f: PMID:15057822
- Or52e5: PMID:15057822
- Or13p3: PMID:15057822
- Or5p56: PMID:15057822
- Or2y15: PMID:15057822
- Or8g20e: PMID:15057822
- Or2n1l: PMID:15057822
- Or8b12d: PMID:15057822
- Or2ak4e: PMID:15057822
- Or4a66b: PMID:15057822
- Or8d4: PMID:15057822
- Or4x5: PMID:15057822
- Or13a26: PMID:15057822
- Or8b12: PMID:15057822
- Olr1088: PMID:15057822
- Or5as1: PMID:15057822
- Or7g26: PMID:15057822
- Or6d13c: PMID:15057822
- Or1j4: PMID:15057822
- Or1j15b: PMID:15057822
- Or10al4b (olfactory receptor family 10 subfamily AL member 4B): PMID:15057822
- Or52s20: PMID:15057822
- Or10am5: PMID:15057822
- Or55b4: PMID:15057822
- Or5k8: PMID:15057822
- Or2b11: PMID:15057822
- Or8s8 (olfactory receptor family 8 subfamily S member 8): PMID:15057822
- Or4x11c (olfactory receptor family 4 subfamily X member 11C): PMID:15057822
- Or4f60: PMID:15057822
- Or6c1: PMID:15057822
- Or5w11: PMID:15057822
- Olr726: PMID:15057822
- Or51r1: PMID:15057822
- Or14j5: PMID:15057822
- Or4c15: PMID:15057822
- Or1b1 (olfactory receptor family 1 subfamily B member 1): PMID:15057822
- Or5a1 (olfactory receptor family 5 subfamily A member 1): PMID:15057822
- Or8b49 (olfactory receptor family 8 subfamily B member 49): PMID:15057822
- Or8g52: PMID:15057822
- Or10j7: PMID:15057822
- Olr716: PMID:15057822
- Olr1633: PMID:15057822
- Or2y12: PMID:15057822
- Or2aa1: PMID:15057822
- Or10g9b: PMID:15057822
- Or12j4: PMID:15057822
- Or4p8: PMID:15057822
- Or8a1: PMID:15057822
- Or1m1: PMID:15057822
- Or51aa2: PMID:15057822
- Or5b21: PMID:15057822
- Or8g51: PMID:15057822
- Or4p19: PMID:15057822
- Or5w12: PMID:15057822
- Or8b4: PMID:15057822
- Or1e21b: PMID:15057822
- Or4c15b: PMID:15057822
- Or5p73: PMID:15057822
- Or11h23b: PMID:15057822
- Or5p53: PMID:15057822
- Or5p66: PMID:15057822
- Or1e27b: PMID:15057822
- Or2n1j: PMID:15057822
- Or5g28: PMID:15057822
- Or6c215: PMID:15057822
- Or1j22: PMID:15057822
- Or8c16: PMID:15057822
- Or6c206: PMID:15057822
- Or51b4: PMID:15057822
- Or5b12: PMID:15057822
- Olr193: PMID:15057822
- Or2ag16: PMID:15057822
- Or52e3: PMID:15057822
- Or3a4: PMID:15057822
- Or4d6: PMID:15057822
- Or2y14: PMID:15057822
- Or1ak2: PMID:15057822
- Or7a37 (olfactory receptor family 7 subfamily A member 37): PMID:15057822
- Or13a18: PMID:15057822
- Or2n1n: PMID:15057822
- Or13p5: PMID:15057822
- Or8u9: PMID:15057822
- Or10g9: PMID:15057822
- Or9a4: PMID:15057822
- Or2ag16b: PMID:15057822
- Olr908: PMID:15057822
- Or4k5: PMID:15057822
- Or5c1: PMID:15057822
- Or1f20: PMID:15057822
- Or52n3: PMID:15057822
- Or1f33: PMID:15057822
- Or2v2c: PMID:15057822
- Or2n1h: PMID:15057822
- Or10ag2: PMID:15057822
- Or8b46: PMID:15057822
- Or8g34b: PMID:15057822
- Or5ak4: PMID:15057822
- Or9i13: PMID:15057822
- Or2y1c: PMID:15057822
- Or51g1 (olfactory receptor family 51 subfamily G member 1): PMID:15057822
- Or2f1: PMID:15057822
- Or5m10: PMID:15057822
- Or2h1b: PMID:15057822
- Or4f53b: PMID:15057822
- Or8k27: PMID:15057822
- Or2h2c: PMID:15057822
- Olr1214: PMID:15057822
- Olr551: PMID:15057822
- Or5b102: PMID:15057822
- Or14a257: PMID:15057822
- Or2n1k (olfactory receptor family 2 subfamily N member 1K): PMID:15057822
- Or12k8: PMID:15057822
- Or5p72: PMID:15057822
- Or8c10: PMID:15057822
- Or2ad1: PMID:15057822
- Or4c31e: PMID:15057822
- Or51k2 (olfactory receptor family 51 subfamily K member 2): PMID:15057822
- Or6c213c: PMID:15057822
- Or8h11: PMID:15057822
- Or52m2: PMID:15057822
- Olr1731: PMID:15057822
- Or5g9: PMID:15057822
- Or6c202f (olfactory receptor family 6 subfamily C member 202F): PMID:15057822
- Or13a19b: PMID:15057822
- Or4p22: PMID:15057822
- Or6c66b: PMID:15057822
- Or7a38: PMID:15057822
- Or1j12 (olfactory receptor family 1 subfamily J member 12): PMID:15057822
- Or4c58: PMID:15057822
- Or4c103: PMID:15057822
- Or51i2: PMID:15057822
- Or6c33b: PMID:15057822
- Or6n1: PMID:15057822
- Or7e174: PMID:15057822
- Or7d11c: PMID:15057822
- Or4z4: PMID:15057822
- Or4k44: PMID:15057822
- Or8b55: PMID:15057822
- Or10h1: PMID:15057822
- Or1j12b: PMID:15057822
- Or5w13: PMID:15057822
- Or4b1c: PMID:15057822
- Or13c3: PMID:15057822
- Or1a1b: PMID:15057822
- Or12d2c (olfactory receptor family 12 subfamily D member 2C): PMID:15057822
- Or4f7c: PMID:15057822
- Or10n7: PMID:15057822
- Or9m1b: PMID:15057822
- Or6c214: PMID:15057822
- Or6c211: PMID:15057822
- Or1j21: PMID:15057822
- Or4k15: PMID:15057822
- Or6y1: PMID:15057822
- Or8s10: PMID:15057822
- Or52ae8b: PMID:15057822
- Or4g7: PMID:15057822
- Or14c43: PMID:15057822
- Or5ar1: PMID:15057822
- Or51e1: PMID:15057822
- Or1f20b: PMID:15057822
- Or9g4b (olfactory receptor family 9 subfamily G member 4B): PMID:15057822
- Or4a68: PMID:15057822
- Or8b46c: PMID:15057822
- Or1n1: PMID:15057822
- Or6c35d: PMID:15057822
- Or4c103b: PMID:15057822
- Or6aa1: PMID:15057822
- Or6k8: PMID:15057822
- Or2ag17: PMID:15057822
- Or8b43b: PMID:15057822
- Or6ae1: PMID:15057822
- Or8k33 (olfactory receptor family 8 subfamily K member 33): PMID:15057822
- Or10ak14: PMID:15057822
- Or5h24: PMID:15057822
- Or9i2: PMID:15057822
- Or4k77: PMID:15057822
- Or10u3 (olfactory receptor family 10 subfamily U member 3): PMID:15057822
- Or2n1e: PMID:15057822
- Or8c17: PMID:15057822
- Or52r1: PMID:15057822
- Or5k16: PMID:15057822
- Or10s1: PMID:15057822
- Or1f32: PMID:15057822
- Or6c38: PMID:15057822
- Or5d37: PMID:15057822
- Or6z1: PMID:15057822
- Or2t1: PMID:15057822
- Or9s14b (olfactory receptor family 9 subfamily S member 14B): PMID:15057822
- Or4c121: PMID:15057822
- Or2d36b: PMID:15057822
- Or6c63 (olfactory receptor family 6 subfamily C member 63): PMID:15057822
- Or6k2 (olfactory receptor family 6 subfamily K member 2): PMID:15057822
- Or52n2e: PMID:15057822
- Or8w1b: PMID:15057822
- Or6c201: PMID:15057822
- Or2n1g (olfactory receptor family 2 subfamily N member 1G): PMID:15057822
- Or1j14: PMID:15057822
- Or8k23: PMID:15057822
- Or10d1 (olfactory receptor family 10 subfamily D member 1): PMID:15057822
- Or8k22: PMID:15057822
- Or51a10: PMID:15057822
- Or52ae7: PMID:15057822
- Or4c110 (olfactory receptor family 4 subfamily C member 110): PMID:15057822
- Or7a38e: PMID:15057822
- Or13a19c: PMID:15057822
- Or51f5 (olfactory receptor family 51 subfamily F member 5): PMID:15057822
- Or4c117: PMID:15057822
- Or5p60b: PMID:15057822
- Or4d10: PMID:15057822
- Or7g31: PMID:15057822
- Or4b1: PMID:15057822
- Or56b2: PMID:15057822
- Or5o1: PMID:15057822
- Or2v1: PMID:15057822
- Or8g23: PMID:15057822
- Or6b1 (olfactory receptor family 6 subfamily B member 1): PMID:15057822
- Or7e171: PMID:15057822
- Or5p59: PMID:15057822
- Or5g29: PMID:15057822
- Or2m12: PMID:15057822
- Or4f6: PMID:15057822
- Or8k40: PMID:15057822
- Or5ak22: PMID:15057822
- Or52d1 (olfactory receptor family 52 subfamily D member 1): PMID:15057822
- Or7e173d: PMID:15057822
- Or4g17: PMID:15057822
- Or4p7: PMID:15057822
- Or56b6c: PMID:15057822
- Or10g1b: PMID:15057822
- Or4k6: PMID:15057822
- Or4d2b: PMID:15057822
- Or2t44: PMID:15057822
- Or12e10: PMID:15057822
- Or51ac3: PMID:15057822
- Or8b37: PMID:15057822
- Or10ag54: PMID:15057822
- Or2ag2: PMID:15057822
- Or6c3b: PMID:15057822
- Or4c112: PMID:15057822
- Or7c70: PMID:15057822
- Or13c7b: PMID:15057822
- Or14n1: PMID:15057822
- Or1af1: PMID:15057822
- Or10a49: PMID:15057822
- Or6x1: PMID:15057822
- Or8g26: PMID:15057822
- Or12e8: PMID:15057822
- Or52n2: PMID:15057822
- Or2a57: PMID:15057822
- Or5p6b: PMID:15057822
- Or7r1: PMID:15057822
- Or4a77e: PMID:15057822
- Or4p20b: PMID:15057822
- Or7a38d: PMID:15057822
- Or5ac19: PMID:15057822
- Or51k7: PMID:15057822
- Or1e1c: PMID:15057822
- Or2ak5f: PMID:15057822
- Or14a257d: PMID:15057822
- Or10p1: PMID:15057822
- Or4k42b: PMID:15057822
- Or2l5: PMID:15057822
- Or10g1: PMID:15057822
- Or2t47d: PMID:15057822
- Or4c108b: PMID:15057822
- Or8b54b: PMID:15057822
- Or13d1: PMID:15057822
- Or12e7: PMID:15057822
- Or7g32: PMID:15057822
- Or7e171d: PMID:15057822
- Or52ad1: PMID:15057822
- Or2n1 (olfactory receptor family 2 subfamily N member 1): PMID:15057822
- Or8k3: PMID:15057822
- Or4c120: PMID:15057822
- Or1e16d: PMID:15057822
- Or6c208: PMID:15057822
- Or52z12 (olfactory receptor family 52 subfamily Z member 12): PMID:15057822
- Or5p52: PMID:15057822
- Or5h18 (olfactory receptor family 5 subfamily H member 18): PMID:15057822
- Or13p9: PMID:15057822
- Or8b44: PMID:15057822
- Olr1052: PMID:15057822
- Or5p69b: PMID:15057822
- Or4f53: PMID:15057822
- Or12k5: PMID:15057822
- Olr385: PMID:15057822
- Or5t16: PMID:15057822
- Or52ae9: PMID:15057822
- Or6c75: PMID:15057822
- Or5v1b (olfactory receptor family 5 subfamily V member 1B): PMID:15057822
- Or5h17c: PMID:15057822
- Or9k2: PMID:15057822
- Or2ak5d: PMID:15057822
- Or4c111: PMID:15057822
- Or5ac24: PMID:15057822
- Or10q1 (olfactory receptor family 10 subfamily Q member 1): PMID:15057822
- Or5w17: PMID:15057822
- Or7g18: PMID:15057822
- Or10ak7: PMID:15057822
- Or14a260: PMID:15057822
- Or8g21: PMID:15057822
- Or10ag59 (olfactory receptor family 10 subfamily AG member 59): PMID:15057822
- Olr1428: PMID:15057822
- Or13c7d: PMID:15057822
- Or5al1: PMID:15057822
- Or51ah3: PMID:15057822
- Or1r1: PMID:15057822
- Or6d13b: PMID:15057822
- Or1l4 (olfactory receptor family 1 subfamily L member 4): PMID:15057822
- Or4k37 (olfactory receptor family 4 subfamily K member 37): PMID:15057822
- Or8b43: PMID:15057822
- Or2at1: PMID:15057822
- Or1f28: PMID:15057822
- Olr1520 (olfactory receptor 1520): PMID:15057822
- Or4k48: PMID:15057822
- Or4f7: PMID:15057822
- Or10d4: PMID:15057822
- Or2t48b: PMID:15057822
- Or5au1 (olfactory receptor family 5 subfamily AU member 1): PMID:15057822
- Or6n2: PMID:15057822
- Or5d14: PMID:15057822
- Or7d10: PMID:15057822
- Or6c76b: PMID:15057822
- Or7g30 (olfactory receptor family 7 subfamily G member 30): PMID:15057822
- Or2f1b: PMID:15057822
- Olr440: PMID:15057822
- Or4n5: PMID:15057822
- Olr1454: PMID:15057822
- Or9g10: PMID:15057822
- Or52ae7b: PMID:15057822
- Or1e26b (olfactory receptor family 1 subfamily E member 26B): PMID:15057822
- Or4c31c: PMID:15057822
- Or5g27b: PMID:15057822
- Or4k45: PMID:15057822
- Or10a3c: PMID:15057822
- Or10a48: PMID:15057822
- Or5ap2b: PMID:15057822
- Or10aa1: PMID:15057822
- Or6c207: PMID:15057822
- Or13n4: PMID:15057822
- Or8w1: PMID:15057822
- Or51l1 (olfactory receptor family 51 subfamily L member 1): PMID:15057822
- Or7g41: PMID:15057822
- Or2ag20: PMID:15057822
- Or5b123b (olfactory receptor family 5 subfamily B member 123B): PMID:15057822
- Or2aj4: PMID:15057822
- Or2z2: PMID:15057822
- Or5b105: PMID:15057822
- Or8k1 (olfactory receptor family 8 subfamily K member 16): PMID:15057822
- Or4a15: PMID:15057822
- Or5w8: PMID:15057822
- Or8a1b: PMID:15057822
- Or8u10: PMID:15057822
- Or12d14c: PMID:15057822
- Or8h7: PMID:15057822
- Or5d41: PMID:15057822
- Or1f19f: PMID:15057822
- Or5ac23: PMID:15057822
- Or52ab2b: PMID:15057822
- Or1j16b: PMID:15057822
- Or51q1: PMID:15057822
- Or4x11: PMID:15057822
- Or52e19: PMID:15057822
- Or10x1: PMID:15057822
- Or13a27d: PMID:15057822
- Or1f34: PMID:15057822
- Or5k3: PMID:15057822
- Or5a3 (olfactory receptor family 5 subfamily A member 3): PMID:15057822
- Or10d5b: PMID:15057822
- Or5l13: PMID:15057822
- Or2r11: PMID:15057822
- Or51k1 (olfactory receptor family 51 subfamily K member 1): PMID:15057822
- Or2t48: PMID:15057822
- Or2y16 (olfactory receptor family 2 subfamily Y member 16): PMID:15057822
- Or2ab1: PMID:15057822
- Or10v1: PMID:15057822
- Or8c10b (olfactory receptor family 8 subfamily C member 10B): PMID:15057822
- Or51i1: PMID:15057822
- Or14a257c: PMID:15057822
- Or5b95: PMID:15057822
- Or6c69: PMID:15057822
- Or52s1: PMID:15057822
- Or4c123: PMID:15057822
- Or6c2: PMID:15057822
- Or6c216: PMID:15057822
- Or5aq7 (olfactory receptor family 5 subfamily AQ member 7): PMID:15057822
- Or8s5: PMID:15057822
- Or4c114: PMID:15057822
- Or4b13b: PMID:15057822
- Or55b10: PMID:15057822
- Or1f27: PMID:15057822
- Or10v9b: PMID:15057822
- Or51v8: PMID:15057822
- Or2d2: PMID:15057822
- Or7g12 (olfactory receptor family 7 subfamily G member 12): PMID:15057822
- Or2av10: PMID:15057822
- Or52k1: PMID:15057822
- Or5t18: PMID:15057822
- Or5p6: PMID:15057822
- Or10c1: PMID:15057822
- Or6al2: PMID:15057822
- Or10p22 (olfactory receptor family 10 subfamily P member 22): PMID:15057822
- Or10al27: PMID:15057822
- Or51q1e: PMID:15057822
- Or13c25: PMID:15057822
- Or1ad5: PMID:15057822
- Or51af1: PMID:15057822
- Or5b24: PMID:15057822
- Or52n4c: PMID:15057822
- Or6c74: PMID:15057822
- Or13c7e: PMID:15057822
- Or10g3c (olfactory receptor family 10 subfamily G member 3C): PMID:15057822
- Or1q1: PMID:15057822
- Or8b35: PMID:15057822
- Or8h6: PMID:15057822
- Or8b3c: PMID:15057822
- Or4n4: PMID:15057822
- Or7g29: PMID:15057822
- Or7g21: PMID:15057822
- Or4f14d: PMID:15057822
- Or5t7: PMID:15057822
- Or2d3c: PMID:15057822
- Or1p1e: PMID:15057822
- Olr1505: PMID:15057822
- Or56b6: PMID:15057822
- Or2y1: PMID:15057822
- Or52l1b: PMID:15057822
- Or2d36: PMID:15057822
- Or5p5: PMID:15057822
